# Spina Bifida Cystica

Organism: Homo sapiens
Source: Rat Genome Database disease ontology annotations
Evidence codes: EXP inferred from experiment; ISO sequence orthology

A form of spinal dysraphism associated with a protruding cyst made up of either meninges (i.e., a MENINGOCELE) or meninges in combination with spinal cord tissue (i.e., a MENINGOMYELOCELE). These lesions are frequently associated with spinal cord dysfunction, HYDROCEPHALUS, and SYRINGOMYELIA. (From Davis et al., Textbook of Neuropathology, 2nd ed, pp224-5)

Genes annotated directly (5):
- ACTL6A (actin like 6A): ISO PMID:23677776
- CHRNA7 (cholinergic receptor nicotinic alpha 7 subunit): EXP from CTD PMID:22473653
- RUNX1 (RUNX family transcription factor 1): treatment, ISO PMID:26172505
- GFAP (glial fibrillary acidic protein): EXP from CTD PMID:8422324
- ACTL6B (actin like 6B): ISO PMID:23677776

Identifier: DOID:9007921
Synonyms: Open Spina Bifida; Spina Bifida Aperta; Spina Bifida Manifesta
Parent terms: is a spina bifida
